Organism: Homo sapiens
Source: Harmonizome dataset HMDB Metabolites of Enzymes
Set type: metabolite
Association: protein-metabolite associations by manual literature curation
Measurement: association by literature curation

Genes (34):
MOGAT2, LIPA, LPL, MTTP, CEL, APOA5, APOE, DGAT1, PNLIPRP2, LIPE, MOGAT1, LIPG, PNPLA3, DGAT2, LIPF, APOC3, P4HB, SLC27A1, PNLIPRP1, APOB, PNLIP, CPT2, APOA1, CETP, CPT1A,
CD36, CPT1B, LIPC, CES1, MOGAT3, MGLL, PLB1, PNPLA4, APOA4

Gene list: TG(20:1(11Z)/20:4(5Z,8Z,11Z,14Z)/22:4(7Z,10Z,13Z,16Z))
Link: http://www.hmdb.ca/metabolites/HMDB50671
